# positive regulation of protein kinase activity

Organism: Danio rerio
Source: Gene Ontology annotations
Aspect: biological process
Evidence codes: ISS sequence or structural similarity

Any process that activates or increases the frequency, rate or extent of protein kinase activity.

Genes annotated directly (1):
- mrnip (MRN complex interacting protein): involved in, ISS

Further genes annotated to more specific terms (2):
- axin1 (axin 1)
- prrc1 (proline-rich coiled-coil 1)

Identifier: GO:0045860
Synonyms: up regulation of protein kinase activity; up-regulation of protein kinase activity; upregulation of protein kinase activity
Parent terms: is a positive regulation of protein phosphorylation; is a positive regulation of kinase activity; is a regulation of protein kinase activity
Child terms with annotated genes: activation of protein kinase activity (1); positive regulation of protein serine/threonine kinase activity (1)
